tRNA splicing, via endonucleolytic cleavage and ligation
Xenopus laevis, Gene Ontology annotations

Splicing of tRNA substrates via recognition of the folded RNA structure that brings the 5' and 3' splice sites into proximity and cleavage of the RNA at both the 3' and 5' splice sites by an endonucleolytic mechanism, followed by ligation of the exons.

Identifier: GO:0006388
Parent terms: is a RNA splicing, via endonucleolytic cleavage and ligation; is a tRNA processing
Child terms with annotated genes: tRNA-type intron splice site recognition and cleavage (1)
Aspect: biological process
Evidence codes: IEA electronic annotation; ISS sequence or structural similarity

Genes annotated directly (3):
- ddx1.L (DEAD/H-box helicase 1 L homeolog): acts upstream of or within, ISS
- rtraf.L (RNA transcription, translation and transport factor L homeolog): acts upstream of or within, ISS
- clp1.L (cleavage factor polyribonucleotide kinase subunit 1 L homeolog): acts upstream of or within, ISS; IEA

Genes annotated directly: acts upstream of or within, IEA (5):
- rtcb.S (RNA 2',3'-cyclic phosphate and 5'-OH ligase S homeolog)
- tsen34.L (tRNA splicing endonuclease subunit 34 L homeolog)
- tsen2.L (tRNA splicing endonuclease subunit 2 L homeolog)
- tsen15.S (tRNA splicing endonuclease subunit 15 S homeolog)
- rtcb.L (RNA 2',3'-cyclic phosphate and 5'-OH ligase L homeolog)
